BHLHB9
Homo sapiens, miEAA, miRTarBase mature

microRNAs (37):
hsa-let-7c-5p, hsa-miR-194-3p, hsa-miR-204-3p, hsa-miR-2467-3p, hsa-miR-342-3p, hsa-miR-3614-5p, hsa-miR-377-3p, hsa-miR-377-5p, hsa-miR-425-5p, hsa-miR-4257, hsa-miR-455-3p, hsa-miR-4639-3p, hsa-miR-4646-5p, hsa-miR-4747-5p, hsa-miR-4789-3p, hsa-miR-490-3p, hsa-miR-5007-3p, hsa-miR-5186, hsa-miR-5196-5p, hsa-miR-551b-5p, hsa-miR-603, hsa-miR-6086, hsa-miR-642a-3p, hsa-miR-642b-3p, hsa-miR-6499-3p,
hsa-miR-6500-3p, hsa-miR-6516-5p, hsa-miR-6781-5p, hsa-miR-6817-3p, hsa-miR-6828-5p, hsa-miR-6873-3p, hsa-miR-6877-5p, hsa-miR-6888-5p, hsa-miR-7110-3p, hsa-miR-7851-3p, hsa-miR-8064, hsa-miR-8485
